GO term: ATP-dependent H3-H4 histone complex chaperone activity
Species: Candidozyma auris
Database: Gene Ontology annotations
Description: A histone chaperone that carries a H3-H4 histone complex, driven by ATP hydrolysis.
Identifier: GO:0140665
Synonyms: H3-H4 dimer loading activity; histone H3-H4 dimer loading activity
Parent terms: is a H3-H4 histone complex chaperone activity; is a ATP-dependent histone chaperone activity
Aspect: molecular function
Evidence codes: IEA electronic annotation

Genes annotated directly (1):
- B9J08_004401: enables, IEA
